Organism: Homo sapiens
Source: Rat Genome Database disease ontology annotations
Evidence codes: IAGP association of genotype and phenotype

Genes annotated directly (1):
- MET (MET proto-oncogene, receptor tyrosine kinase): IAGP from ClinVar PMID:10327054; IAGP from ClinVar PMID:14559814; IAGP from ClinVar PMID:21774103; 2 more | susceptibility, IAGP from OMIM

Disease: autosomal recessive nonsyndromic deafness 97
An autosomal recessive nonsyndromic deafness that has material basis in mutation in the MET gene on chromosome 7q31.
Identifier: DOID:0110539
Synonyms: autosomal recessive deafness 97; AUTOSOMAL RECESSIVE NONSYNDROMIC HEARING LOSS 97; DFNB97
Parent terms: is a autosomal recessive nonsyndromic deafness
